Organism: Danio rerio
Source: FishEnrichr library GO Biological Process GeneRIF Predicted zscore
Set type: genes predicted for the term from their co-expression with genes already linked to it

Genes (103):
- akap12b (A-kinase anchoring protein 12b)
- dusp6 (dual specificity phosphatase 6)
- aplnrb (apelin receptor b)
- etv5b (ETS variant transcription factor 5b)
- wee1 (WEE1 G2 checkpoint kinase)
- mcamb (melanoma cell adhesion molecule b)
- tbx20 (T-box transcription factor 20)
- mych (myelocytomatosis oncogene homolog)
- nkx2-5 (NK2 homeobox 5)
- gata6 (GATA binding protein 6)
- foxh1 (forkhead box H1)
- dkc1 (dyskerin pseudouridine synthase 1)
- gspt1l (G1 to S phase transition 1, like)
- gata5 (GATA binding protein 5)
- actn2b (actinin, alpha 2b)
- itga5 (integrin subunit alpha 5)
- id1 (inhibitor of DNA binding 1, HLH protein)
- hes6 (hes family bHLH transcription factor 6)
- stm (starmaker)
- dvl2 (dishevelled segment polarity protein 2)
- popdc1 (popeye domain cAMP effector 1)
- has2 (hyaluronan synthase 2)
- smo (smoothened, frizzled class receptor)
- mical2a (microtubule associated monooxygenase, calponin and LIM domain containing 2a)
- wnt11 (wingless-type MMTV integration site family, member 11)
- cers2b (ceramide synthase 2b)
- vangl2 (VANGL planar cell polarity protein 2)
- foxi1 (forkhead box i1)
- sp5l (Sp5 transcription factor-like)
- vox (ventral homeobox)
- sall4 (spalt-like transcription factor 4)
- lft2 (lefty2)
- tpm4a (tropomyosin 4a)
- ctcf (CCCTC-binding factor (zinc finger protein))
- apela (apelin receptor early endogenous ligand)
- efnb2b (ephrin B2b)
- gar1 (GAR1 ribonucleoprotein)
- hspb7 (heat shock protein family B (small) member 7)
- snu13b (SNU13 homolog, small nuclear ribonucleoprotein b (U4/U6.U5))
- ssrp1a (structure specific recognition protein 1a)
- nucleolin (nucleolin multifunctional protein)
- trpv4 (transient receptor potential cation channel, subfamily V, member 4)
- slc43a1a (solute carrier family 43 member 1a)
- lrrc39 (leucine rich repeat containing 39)
- tdgf1 (teratocarcinoma-derived growth factor 1)
- foxa3 (forkhead box A3)
- ddx39ab (DExD-box helicase 39Ab)
- ccnd1 (cyclin D1)
- tbxta (T-box transcription factor Ta)
- popdc2 (popeye domain cAMP effector 2)
- rac1a (Rac family small GTPase 1a)
- bmp7a (bone morphogenetic protein 7a)
- slc16a1b (solute carrier family 16 member 1b)
- bmp10 (bone morphogenetic protein 10)
- gpc4 (glypican 4)
- mttp (microsomal triglyceride transfer protein)
- lft1 (lefty1)
- sox19a (SRY-box transcription factor 19a)
- cdx4 (caudal type homeobox 4)
- aqp8a.1 (aquaporin 8a, tandem duplicate 1)
- nolc1 (nucleolar and coiled-body phosphoprotein 1)
- snai1a (snail family zinc finger 1a)
- ybx1 (Y box binding protein 1)
- ror2 (receptor tyrosine kinase-like orphan receptor 2)
- kcnh6a (potassium voltage-gated channel subfamily H member 6a)
- fbl (fibrillarin rRNA 2'-O-methyltransferase)
- nppb (natriuretic peptide B)
- rock2a (rho-associated, coiled-coil containing protein kinase 2a)
- pip5k1aa (phosphatidylinositol-4-phosphate 5-kinase, type I, alpha, a)
- sae1 (SUMO1 activating enzyme subunit 1)
- arf1 (ARF GTPase 1)
- fgf3 (fibroblast growth factor 3)
- crabp2b (cellular retinoic acid binding protein 2, b)
- gata4 (GATA binding protein 4)
- fzd7a (frizzled class receptor 7a)
- foxa2 (forkhead box A2)
- her1 (hairy-related 1)
- amotl2a (angiomotin like 2a)
- pou5f3 (POU domain, class 5, transcription factor 3)
- gbx1 (gastrulation brain homeobox 1)
- cdh5 (cadherin 5)
- cdt1 (chromatin licensing and DNA replication factor 1)
- chrd (chordin)
- gsc (goosecoid)
- vrtn (vertebrae development associated)
- sox32 (SRY-box transcription factor 32)
- alcamb (activated leukocyte cell adhesion molecule b)
- ism1 (isthmin 1)
- tnnt2a (troponin T type 2a (cardiac))
- bmp2b (bone morphogenetic protein 2b)
- krt8 (keratin 8)
- her7 (hairy and enhancer of split related-7)
- elavl1a (ELAV like RNA binding protein 1a)
- nppa (natriuretic peptide A)
- hdac1 (histone deacetylase 1)
- asb11 (ankyrin repeat and SOCS box containing 11)
- eif4ebp3l (eukaryotic translation initiation factor 4E binding protein 3, like)
- hspb1 (heat shock protein family B (small) member 1)
- metap2b (methionyl aminopeptidase 2b)
- rnf207b (ring finger protein 207b)
- etv4 (ETS variant transcription factor 4)
- ftr82 (finTRIM family, member 82)
- wnt5b (wingless-type MMTV integration site family, member 5b)

Gene set: cell fate commitment (GO:0045165)
